myelination in peripheral nervous system
Homo sapiens, miEAA, miRPathDB GO Biological process mature

microRNAs (11):
- hsa-miR-21-5p
- hsa-miR-148a-3p
- hsa-miR-5701
- hsa-miR-184
- hsa-miR-206
- hsa-miR-128-1-5p
- hsa-miR-9-5p
- hsa-miR-99a-5p
- hsa-miR-29a-3p
- hsa-miR-128-2-5p
- hsa-miR-126-3p
